PCYOX1
Homo sapiens, miEAA, NPInter mature

microRNAs (64):
- hsa-miR-1197
- hsa-miR-122-3p
- hsa-miR-1229-3p
- hsa-miR-124-3p
- hsa-miR-125a-3p
- hsa-miR-129-2-3p
- hsa-miR-1290
- hsa-miR-139-3p
- hsa-miR-15b-3p
- hsa-miR-181a-2-3p
- hsa-miR-181a-3p
- hsa-miR-181b-5p
- hsa-miR-181c-3p
- hsa-miR-181d-5p
- hsa-miR-183-3p
- hsa-miR-187-3p
- hsa-miR-1912-3p
- hsa-miR-199a-3p
- hsa-miR-199b-3p
- hsa-miR-26b-3p
- hsa-miR-27a-3p
- hsa-miR-27b-3p
- hsa-miR-302a-3p
- hsa-miR-302b-3p
- hsa-miR-302c-3p
- hsa-miR-302d-3p
- hsa-miR-31-3p
- hsa-miR-3117-3p
- hsa-miR-3142
- hsa-miR-3143
- hsa-miR-3185
- hsa-miR-3201
- hsa-miR-361-3p
- hsa-miR-374a-3p
- hsa-miR-375-3p
- hsa-miR-378a-3p
- hsa-miR-378b
- hsa-miR-378c
- hsa-miR-422a
- hsa-miR-4252
- hsa-miR-4262
- hsa-miR-4284
- hsa-miR-4287
- hsa-miR-4292
- hsa-miR-431-3p
- hsa-miR-4318
- hsa-miR-4328
- hsa-miR-4458
- hsa-miR-4500
- hsa-miR-506-3p
- hsa-miR-511-5p
- hsa-miR-541-3p
- hsa-miR-543
- hsa-miR-545-3p
- hsa-miR-548v
- hsa-miR-548x-3p
- hsa-miR-557
- hsa-miR-562
- hsa-miR-574-3p
- hsa-miR-592
- hsa-miR-597-5p
- hsa-miR-629-3p
- hsa-miR-630
- hsa-miR-98-5p
